GO term: regulation of DNA recombination
Species: Saccharomyces cerevisiae S288C
Database: Gene Ontology annotations
Description: Any process that modulates the frequency, rate or extent of DNA recombination, a DNA metabolic process in which a new genotype is formed by reassortment of genes resulting in gene combinations different from those that were present in the parents.
Identifier: GO:0000018
Parent terms: is a regulation of DNA metabolic process
Regulates: regulates DNA recombination
Child terms with annotated genes: regulation of mitotic recombination (7); regulation of reciprocal meiotic recombination (11); regulation of double-strand break repair via homologous recombination (4); negative regulation of DNA recombination (13); positive regulation of DNA recombination (13); regulation of single-strand break repair via homologous recombination (6)
Aspect: biological process
Evidence codes: IDA direct assay; IMP mutant phenotype

Genes annotated directly (2):
- TOP3 (DNA topoisomerase 3): involved in, IMP PMID:1328869
- SSC1 (Hsp70 family ATPase SSC1): involved in, IDA PMID:1628629

Complexes and other annotated entities (1):
- Endonuclease SceI: involved in, IDA PMID:1628629

Further genes annotated to more specific terms (34):
BDF1, CDC28, CDC73, CSM2, CSM4, FOB1, HED1, HHO1, HOP1, HST1, HST2, MMS4, MPH1, NDJ1, PAF1, PAP2, PSY3, RAD3, RAD55, RAD57, RPD3, SET2, SGS1, SHU1, SHU2,
SIR2, SPO16, SRS2, SSL2, SWI6, TOP1, TOP2, UFD2, ZIP1
